# novel genes and significant in both sift and polyphen

Organism: Homo sapiens
Source: Enrichr library Enrichr Users Contributed Lists 2020
Set type: gene lists contributed by users
Resource: https://maayanlab.cloud/Enrichr

Genes (335):
MARK4, TNFSF14, SLCO2A1, ZNF653, GCGR, OR8B12, CSPG4, PPP6R1, SH3TC2, HOGA1, SLC2A9, KCNF1, ZBTB8A, TMC1, ANO7, TRPM1, CDH8, STK32A, TAF9B, RAB40A, DEAF1, GTPBP1, HMOX2, TTBK1, TAF1,
IQGAP3, THSD4, SLC6A17, CRTAC1, LRIG2, PXN, PRDM15, CCDC73, DEPDC5, USP44, NNT, AGK, CHD5, BPI, PSD2, EPHA5, GLE1, AQP6, UFL1, PCDH9, COL6A3, PCDH12, MMRN2, DCTN1, SIGLEC10,
RRP1, ERBB2, MYO1C, PABPC1, SZT2, DYNC1H1, ASTN1, SH2B3, SEMA5B, BTBD10, MKS1, ZHX3, ZNF205, HRAS, SEMA3F, VSTM2B, TEK, PHLPP2, LETM2, INSL6, KIF1B, INPP5J, MCM4, MYO19, NHLH2,
LRRIQ4, NPAS3, RIF1, HTATSF1, HK1, PABPC3, TRAPPC5, LRRC4B, FBLN1, AMIGO2, TMEM74, FZR1, PAPLN, CBX3, SEMA6D, PSMD8, TSLIG3A, CELA2A, CELSR2, WWC2, UBASH3B, TRANK1, MYH11, AHCY, ZNF276,
GLRA2, NF1, MRPS31, TPTEP2-CSNK1E, DNAJC4, BPIFA3, NTN5, DNAL4, PSMB10, ARHGAP4, DENND4B, SND1, KRT72, DOCK2, TAF1L, GMEB2, LHFPL5, POGZ, CEP83, CADPS, NFRKB, ZNF541, SCN5A, SRRM4, ZYG11B,
ANP32B, ASPHD1, LSR, ARHGAP12, FCN1, KCNB2, SERPINA12, FAT4, OR56A3, PRAM1, CNKSR3, CARD9, CEP162, SSC5D, NEB, PRRT4, ORM2, MUC17, SLC27A5, SEC24C, RAB40B, RIT1, CWC27, STK33, STRBP,
GDF5, DNAJC2, NIPA1, PIWIL2, CAMSAP1, CNTN1, USP19, SDK2, CSAD, MDN1, ARMC5, SIGLEC16, TBX22, MAF, CLCN4, CASKIN1, SLC2A10, MMP7, ESRP1, FAM222A, ABCA12, TTC39A, MYO7B, PIF1, DCAF12L2,
BIRC6, MAP2K7, ALKBH8, RENBP, LAMA5, SOX15, ABL2, COPG1, CERS3, LSAMP, SSH2, COL7A1, FBXW7, UNC13B, MEF2D, TAS1R1, ANKK1, FTSJ3, DPP8, SH2D7, NFKBID, CHRNA5, ABCA13, CYP17A1, LRP2,
NLGN1, EARS2, KIF5B, CACHD1, MUC16, FOXA2, HNF1B, ANKRD17, RAB40AL, ESYT3, HAX1, CELA2B, SIGLEC11, CARD10, NETO1, FOXO4, ABT1, SUPT6H, CALD1, COL6A6, KIRREL2, UBXN7, EPHB2, DNAH8, PDZRN3,
HSF1, RCOR3, CPT2, UNC5A, HECW1, MTCL3, CSF1R, CLIC3, CAPN15, PYURF, LCMT2, FCN2, DZIP1L, PTCH1, CCDC87, RAP1GAP2, YTHDF1, NRXN1, CHRM5, ZNF462, TESK1, DMTF1, ACO1, ZC3H7A, DEFB123,
EMC1, FMO3, CMYA5, PRDX4, AR, WDR62, SHC1, MED12, GALNT2, CDC42BPA, ZNF629, KIF11, NINL, ZNF292, CLK3, ZIC1, DCAF12L1, POFUT1, KMT2C, VWA1, RABGEF1, ZNF324B, UXS1, HLCS, ELOVL5,
AMHR2, ABCD3, PRR19, CSNK1E, MMP14, PCLO, PGRMC1, SPTBN5, CCDC50, PSMB7, TNS1, SPRED2, POLR3C, SPINT1, KDM2B, SPATA18, KDM4B, DLST, ZNF324, STAB2, MECP2, ZNF217, DSCAM, PDE8B, KLHL12,
EFNB2, NRF1, ZBTB17, FDFT1, OR51S1, OPRK1, KANK4, FSCB, KRT75, BYSL, SLC28A1, CHST8, DNAJA3, HNF1A, GDF7, SNRNP40, TUBB4A, WBP1, TAF5, SLC17A5, OR9A2, ENTPD2, PCDHGA8, COL5A1, DMXL2,
SPATA17, MAN2A2, VSIG10L, LOXL2, LDB3, FLNA, TTN, ORM1, KCNK3, XYLT2
